Organism: Homo sapiens
Source: Harmonizome dataset HMDB Metabolites of Enzymes
Set type: metabolite
Association: protein-metabolite associations by manual literature curation
Measurement: association by literature curation

Genes (34):
APOA1, APOA4, APOA5, APOB, APOC3, APOE, CD36, CEL, CES1, CETP, CPT1A, CPT1B, CPT2, DGAT1, DGAT2, LIPA, LIPC, LIPE, LIPF, LIPG, LPL, MGLL, MOGAT1, MOGAT2, MOGAT3,
MTTP, P4HB, PLB1, PNLIP, PNLIPRP1, PNLIPRP2, PNPLA3, PNPLA4, SLC27A1

Set: TG(22:5(4Z,7Z,10Z,13Z,16Z)/22:0/22:5(4Z,7Z,10Z,13Z,16Z))
Link: http://www.hmdb.ca/metabolites/HMDB54949
